cysteine-type endopeptidase inhibitor activity involved in apoptotic process
Macaca mulatta, Gene Ontology annotations

Binds to and stops, prevents or reduces the activity of a cysteine-type endopeptidase involved in the apoptotic process.

Identifier: GO:0043027
Parent terms: is a cysteine-type endopeptidase regulator activity involved in apoptotic process
Aspect: molecular function
Evidence codes: IBA biological aspect of ancestor; IEA electronic annotation; ISS sequence or structural similarity

Genes annotated directly (2):
- NOL3 (nucleolar protein 3): enables, IBA; IEA
- GAS6 (growth arrest specific 6): enables, IEA; ISS

Genes annotated directly: enables, IEA (6):
VIL1, NAIP, PRDX5, PRDX3, TNFSF14, SERPINB9

Genes annotated directly: enables, IBA (4):
- BIRC3 (baculoviral IAP repeat containing 3)
- BIRC7 (baculoviral IAP repeat containing 7)
- XIAP (X-linked inhibitor of apoptosis)
- BIRC2 (baculoviral IAP repeat containing 2)
